Set: nucleoside monophosphate biosynthetic process
Species: Homo sapiens
Database: Harmonizome dataset GO Biological Process Annotations 2015
Description: The chemical reactions and pathways resulting in the formation of a nucleoside monophosphate, a compound consisting of a nucleobase linked to a deoxyribose or ribose sugar esterified with phosphate on the sugar. (Gene Ontology, GO_0009124)
Link: http://amigo.geneontology.org/amigo/term/GO:0009124
Set type: biological process

Genes (80):
DCK PFAS ATP5PB AMPD3 IMPDH2 CAD ATP5PF ATP5MF DMAC2L ATP5F1C ADSL CHCHD10 STOML2 AK5 ATP5MGL IMPDH1 AMPD1 ATP5MC2 AMPD2 AK9 TCIRG1 TYMS PKLR UPP2 ATP5PD
RFK ADA ALDOA GART AK1 PRKAG2 ADK CMPK1 GMPS NIPSNAP2 APRT UPP1 PRPS2 ATP5MG MT-ATP8 ATP5F1D PRTFDC1 MT-ATP6 ATP5ME ATP6V0A4 ATIC UCKL1 ATP6V0A1 ATP5MC1 PPAT
AK2 AK3 DPYD UCK2 HPRT1 SURF1 PRPS1L1 TGFB1 TK2 LDHC TK1 ATP5F1E ATP5F1A DGUOK ATP5F1B PAICS ADSS2 UCK1 PRPS1 UMPS DUT ATP5PO UPRT VPS9D1 ADSS1
ATP6V0A2 DHODH SLC25A13 ENTPD8 ATP5MC3
